# idiopathic inherited hypercalciuria

Organism: Homo sapiens
Source: GenCC gene-disease validity submissions

Genes (1):
- ADCY10 (adenylate cyclase 10): supportive (autosomal dominant, Orphanet) PMID:11932268

Identifier: MONDO:0016352
